Gene list: mirtazapine
Species: Homo sapiens
Database: Harmonizome dataset CTD Gene-Chemical Interactions
Description: A tetracyclic antidepressant that has formula C17H19N3. (Chemical Entities of Biological Interest Ontology, CHEBI_6950)
Link: http://ctdbase.org/detail.go?type=chem&acc=C035133
Set type: chemical
Association: gene-chemical associations by manual literature curation
Measurement: association by literature curation

Genes (9):
- ABCB1 (ATP binding cassette subfamily B member 1)
- CAT (catalase)
- DRD2 (dopamine receptor D2)
- DRD3 (dopamine receptor D3)
- HTR2C (5-hydroxytryptamine receptor 2C)
- MPO (myeloperoxidase)
- PRL (prolactin)
- SLC22A2 (solute carrier family 22 member 2)
- SREBF1 (sterol regulatory element binding transcription factor 1)
